# ARFRP1

Organism: Homo sapiens
Source: Harmonizome dataset Pathway Commons Protein-Protein Interactions
Set type: interacting protein
Association: protein-protein associations from low-throughput or high-throughput protein-protein interaction data
Measurement: association by data aggregation

ADP-ribosylation factor related protein 1. The protein encoded by this gene is a membrane-associated GTP-ase which localizes to the plasma membrane and is related to the ADP-ribosylation factor (ARF) and ARF-like (ARL) proteins. This gene plays a role in membrane trafficking between the trans-Golgi network and endosomes. Alternatively spliced transcript variants encoding different isoforms have been identified. [provided by RefSeq, May 2012] (NCBI Entrez Gene Database, 10139)

Genes (469):
NIBAN2, SNX7, JAK1, GTPBP1, RANBP1, EXOC5, SIGMAR1, ATP6V1B2, PTP4A1, AP3D1, GADD45GIP1, ATG3, SH3GL2, TBC1D15, VPS29, EXOC1, RUFY1, NCSTN, GOPC, EPB41L5, SNX6, BLOC1S1, TUBGCP2, NUDC, NEDD1,
RAB25, SMAD4, VPS33A, TRAPPC3, NAAA, MAX, HOOK2, DNM1L, DUSP3, RIN1, ANAPC7, STX12, RHOF, TM9SF1, VPS37B, PHLDA3, PCTP, SKP1, GALC, NRAS, KIF5B, RINT1, ADRM1, STX7, ACAP2,
CDC42BPG, SEL1L, ERBIN, EXOC6, CSNK2A2, MAPK13, BNIP1, RRAS2, VPS11, DOCK5, RAP2B, SNX2, SCYL1, MAP2K3, RAB35, UNC93B1, LYN, VPS18, PLIN3, STK39, MAPK1, PRKAG1, VPS35, SNX14, SACM1L,
EHD4, HLA-B, SYK, VASP, ATP6V1C2, LAMTOR3, TBC1D17, EXPH5, SNX8, XPO7, TRAPPC5, NAGLU, RAC1, ARL6IP1, CDC23, FIG4, ILK, CDIPT, PITPNM1, SLC30A9, DOCK1, ITPK1, ERGIC2, ERGIC1, PPP1CA,
MYOF, EXOC4, GOLPH3, GBA1, TJP2, MCM2, MON2, RABL2A, HTT, PDZD8, SNAPIN, KLC2, CPLX1, ECSIT, ERBB3, SEC61G, TBC1D1, NSF, TAP1, DYNC1I2, RAB43, LIN7C, USO1, RALA, CIB1,
FGD3, FNBP1L, TBC1D9B, COG3, RAB20, OXSR1, STK38, APPL2, MAP2K4, SCARB2, AP1S1, XPOT, GOSR1, RALB, KHDRBS1, WASH2P, DYNC1LI2, ARL8B, CLASP2, SDF4, RAB1B, CISD2, STXBP3, CLTA, COG4,
MAP1S, RAB21, LEMD3, ATP6V0C, SNX1, VPS52, RPS6KA3, PRKDC, PPM1B, PLEKHA1, LRBA, PRKAB1, IST1, OSBPL3, VPS16, CTSA, TNFAIP8, MAPK8, PTPN1, TELO2, RPS6KA5, STAT5A, PPT1, RAB8A, DYNC1LI1,
EPB41L2, RSU1, BAIAP2, DCTN2, COPB1, RAB5B, VPS51, SMC1A, LAMP2, SNX4, STAT6, SFT2D2, PLEK2, GRTP1, OSBP, CALM1, DYNLRB1, SNAP23, WLS, RPS6KA1, RPS6KA4, RBX1, PLA2G4A, SNTB2, MAPKAPK2,
GNA11, RANGAP1, SGK3, STAT1, RRAS, ELMO3, NAPA, SNX17, STEAP3, PLEKHF2, VPS39, RHOT1, GOSR2, PRKAA1, TAGLN2, DTNBP1, MYO6, SEC61A1, ANXA6, CLCN7, STX17, PTPN9, SCFD2, ATR, SH3GLB2,
ARAF, SEPTIN7, ARHGAP8, EXOC2, HAX1, GLP1R, DYNLL1, RAB13, SNX15, GSK3B, HIP1, STX5, DOP1B, HGS, TRIM28, GOLPH3L, SNX27, VAPA, SEPTIN9, EGFR, ABI1, AP2A2, SMAD2, ARAP3, DIAPH1,
EHD1, HAUS1, PIK3R4, SNX3, KLC4, EPHB2, FGD4, NEK9, PITPNA, TBC1D10B, STAM, RAB9A, ZFPL1, GPRC5A, CDK11A, CYTH1, ZWILCH, CHMP6, VPS25, KIF11, RAB1A, CDK5, VAC14, RAB18, STOML2,
MTOR, ATP6V1E1, CUX1, MAPK14, CASK, SNX13, KLC1, GDI2, WDFY3, NEU1, GOLT1B, MOSPD2, ACSF2, STX4, ARHGEF10L, STARD7, NKIRAS2, ANXA9, BLOC1S2, RAB7A, ZW10, ARHGEF1, WDFY1, CKAP5, WASHC4,
NF1, AP3M1, REPS1, VPS26A, SH3BP1, OSBPL11, CDC42BPB, SPC25, ROCK1, STX18, BIN1, EXOC7, SEPTIN10, PIK3R1, VAMP3, CHP1, PDS5A, ATP6V1A, ARL5A, SNX5, AP3B1, MAD2L1, ERLIN2, RIC8A, EXOC3,
GBF1, MVB12A, STX3, AP2M1, IRF9, HOOK1, TTC19, RHOT2, NAPG, RAB2A, RAB5A, TTI1, TXLNA, CDC42SE2, CDK1, PICK1, KNTC1, GM2A, TMED1, SELENBP1, GNAQ, ABR, LSG1, RHEB, SH3GLB1,
TGFBRAP1, AP3S1, PPP2R1B, SCAMP3, TSG101, YIF1A, PTPN6, SHD, SEPTIN8, GOLGA7, GOLIM4, PMF1, TAOK3, MYC, PSEN1, SCAMP4, SEPTIN11, RHOG, FLII, CHEK1, AP2A1, COPB2, SNX9, WASHC5, GAPVD1,
ARL15, VPS36, USE1, COPE, TLN1, SMC4, OSBPL8, TBC1D4, TAOK1, MAPK3, SCAMP1, BLOC1S4, ARCN1, PTK2, SH2D3A, MOB1B, CSNK1D, SYNJ2BP, AP2B1, ARL2, PCYOX1, SNAP29, SMC3, STXBP2, ARHGEF2,
YKT6, SEPTIN2, MVP, VAPB, AGK, PGAM5, RB1, BCAP31, HIP1R, RMND1, HAUS3, PACSIN2, LAMP1, RHOA, PDCD4, MAP2K2, NCAPG, PHLDA2, ARHGEF26, STAT3, SEC22B, VPS33B, TNK1, PDS5B, DGKQ,
VTA1, CALR, VPS45, ARFGEF2, URGCP, CLN5, CDC42, SNF8, NEK6, CAB39, TRAPPC4, VRK1, SNX12, ARHGAP17, XPO4, CLPB, ATP6V1H, ANKFY1, NF2, ARFGEF1, USP9X, RAP1A, LANCL1, SEC31A, TSC1,
SCAMP2, SEC61B, RAP1GDS1, TAP2, FERMT1, COPZ1, PRKAR2A, ARHGAP1, ARF6, PSAP, VPS28, EXOC8, RAB3GAP2, PPP2R2A, STAT5B, ARHGAP18, PTK2B, ATP6V1D, COG5

Link: http://www.ncbi.nlm.nih.gov/gene/10139
